Charcot-Marie-Tooth disease
Homo sapiens, Alliance of Genome Resources disease annotations

A neuromuscular disease that is characterized by a slowly progressive degeneration of the muscles of the foot, lower leg, hand and forearm.

Identifier: DOID:10595
Synonyms: Charcot Marie disease; Charcot Marie Tooth hereditary neuropathy; Charcot Marie Tooth muscular atrophy; Charcot Marie Tooth syndrome; CMT - Charcot-Marie-Tooth disease; hereditary areflexic dystasia
Parent terms: is a motor peripheral neuropathy; is a neuromuscular disease
Child terms with annotated genes: Charcot-Marie-Tooth disease type 1 (6); Charcot-Marie-Tooth disease type 2 (43); Charcot-Marie-Tooth disease type 3 (4); Charcot-Marie-Tooth disease type 4 (17); Charcot-Marie-Tooth disease type X (7); Charcot-Marie-Tooth disease intermediate type (15); Charcot-Marie-Tooth disease type 6 (3); congenital vertical talus (1)
Evidence codes: IAGP association of genotype and phenotype; IDA direct assay; IEA electronic annotation; IEP expression pattern

Associated genes (32):
- AARS1 (alanyl-tRNA synthetase 1): implicated via orthology, IEA based on ALA1 (Sce)
- AARS2 (alanyl-tRNA synthetase 2, mitochondrial): implicated via orthology, IEA based on ALA1 (Sce)
- FGD1 (FYVE, RhoGEF and PH domain containing 1): implicated via orthology, IEA based on exc-5 (Cel)
- FGD2 (FYVE, RhoGEF and PH domain containing 2): implicated via orthology, IEA based on exc-5 (Cel)
- FGD3 (FYVE, RhoGEF and PH domain containing 3): implicated via orthology, IEA based on exc-5 (Cel)
- FGD4 (FYVE, RhoGEF and PH domain containing 4): implicated via orthology, IEA based on exc-5 (Cel)
- FIG4 (FIG4 phosphoinositide 5-phosphatase): implicated via orthology, IEA based on FIG4 (Dme)
- GARS1 (glycyl-tRNA synthetase 1): implicated via orthology, IEA based on GlyRS (Dme)
- GDAP1 (ganglioside induced differentiation associated protein 1): implicated via orthology, IEA based on Gdap1 (Dme)
- GDAP1L1 (ganglioside induced differentiation associated protein 1 like 1): implicated via orthology, IEA based on Gdap1 (Dme)
- GSTT2 (glutathione S-transferase theta 2 (gene/pseudogene)): marker via orthology, IEA based on Gstt2 (Rno) | marker, IEP PMID:22189569
- GSTT2B (glutathione S-transferase theta 2B): marker via orthology, IEA based on Gstt2 (Rno)
- MFN1 (mitofusin 1): implicated via orthology, IEA based on Marf (Dme)
- MFN2 (mitofusin 2): implicated, IAGP | implicated via orthology, IEA based on Marf (Dme)
- MPZ (myelin protein zero): implicated, IAGP PMID:11080237; IAGP
- MT-ATP6 (mitochondrially encoded ATP synthase 6): implicated via orthology, IEA based on ATP6 (Sce)
- MTM1 (myotubularin 1): implicated via orthology, IEA based on YMR1 (Sce)
- MTMR1 (myotubularin related protein 1): implicated via orthology, IEA based on YMR1 (Sce)
- MTMR2 (myotubularin related protein 2): implicated via orthology, IEA based on YMR1 (Sce)
- MTMR3 (myotubularin related protein 3): implicated via orthology, IEA based on YMR1 (Sce)
- MTMR4 (myotubularin related protein 4): implicated via orthology, IEA based on YMR1 (Sce)
- MTMR6 (myotubularin related protein 6): implicated via orthology, IEA based on YMR1 (Sce)
- MTMR7 (myotubularin related protein 7): implicated via orthology, IEA based on YMR1 (Sce)
- MTMR8 (myotubularin related protein 8): implicated via orthology, IEA based on YMR1 (Sce)
- MTMR9 (myotubularin related protein 9): implicated via orthology, IEA based on YMR1 (Sce)
- NARS1 (asparaginyl-tRNA synthetase 1): implicated via orthology, IEA based on DED81 (Sce)
- NEFL (neurofilament light chain): implicated, IAGP PMID:14733962
- NRG1 (neuregulin 1): implicated, IDA PMID:25150498
- PMP22 (peripheral myelin protein 22): implicated, IAGP PMID:9040744; IAGP
- SGPL1 (sphingosine-1-phosphate lyase 1): implicated via orthology, IEA based on Sply (Dme)
- TNFRSF11B (TNF receptor superfamily member 11b): marker, IEP PMID:21659498
- YARS1 (tyrosyl-tRNA synthetase 1): implicated via orthology, IEA based on TyrRS (Dme)

Associated genes: implicated, IAGP (6):
- CADM3 (cell adhesion molecule 3)
- FBLN5 (fibulin 5)
- ITPR3 (inositol 1,4,5-trisphosphate receptor type 3)
- JAG1 (jagged canonical Notch ligand 1)
- POLR3B (RNA polymerase III subunit B)
- SLC12A6 (solute carrier family 12 member 6)

Further genes annotated to more specific terms (67):
- AIFM1 (apoptosis inducing factor mitochondria associated 1)
- ARHGAP19 (Rho GTPase activating protein 19)
- ATP12A (ATPase H+/K+ transporting non-gastric alpha2 subunit)
- ATP1A1 (ATPase Na+/K+ transporting subunit alpha 1)
- ATP1A2 (ATPase Na+/K+ transporting subunit alpha 2)
- ATP1A3 (ATPase Na+/K+ transporting subunit alpha 3)
- ATP1A4 (ATPase Na+/K+ transporting subunit alpha 4)
- ATP4A (ATPase H+/K+ transporting subunit alpha)
- BAG3 (BAG cochaperone 3)
- CFAP276 (cilia and flagella associated protein 276)
- COX18 (cytochrome c oxidase assembly factor COX18)
- COX6A1 (cytochrome c oxidase subunit 6A1)
- CRYAA (crystallin alpha A)
- CRYAB (crystallin alpha B)
- DARS2 (aspartyl-tRNA synthetase 2, mitochondrial)
- DHTKD1 (dehydrogenase E1 and transketolase domain containing 1)
- DNM2 (dynamin 2)
- DYNC1H1 (dynein cytoplasmic 1 heavy chain 1)
- EGR2 (early growth response 2)
- FHDC1 (FH2 domain containing 1)
- GBF1 (golgi brefeldin A resistant guanine nucleotide exchange factor 1)
- GJB1 (gap junction protein beta 1)
- GNB4 (G protein subunit beta 4)
- HARS1 (histidyl-tRNA synthetase 1)
- HARS2 (histidyl-tRNA synthetase 2, mitochondrial)
- HK1 (hexokinase 1)
- HOXD10 (homeobox D10)
- HSPB1 (heat shock protein family B (small) member 1)
- HSPB8 (heat shock protein family B (small) member 8)
- IGHMBP2 (immunoglobulin mu DNA binding protein 2)
- INF2 (inverted formin 2)
- INSC (INSC spindle orientation adaptor protein)
- JPH1 (junctophilin 1)
- KARS1 (lysyl-tRNA synthetase 1)
- KIF1B (kinesin family member 1B)
- LITAF (lipopolysaccharide induced TNF factor)
- LMNA (lamin A/C)
- LRSAM1 (leucine rich repeat and sterile alpha motif containing 1)
- MARS1 (methionyl-tRNA synthetase 1)
- MME (membrane metalloendopeptidase)
- MORC2 (MORC family CW-type zinc finger 2)
- MPV17 (mitochondrial inner membrane protein MPV17)
- MX1 (MX dynamin like GTPase 1)
- MX2 (MX dynamin like GTPase 2)
- NAGLU (N-acetyl-alpha-glucosaminidase)
- NDRG1 (N-myc downstream regulated 1)
- NEFH (neurofilament heavy chain)
- PDK3 (pyruvate dehydrogenase kinase 3)
- PDXK (pyridoxal kinase)
- PLEKHG5 (pleckstrin homology and RhoGEF domain containing G5)
- PMP2 (peripheral myelin protein 2)
- PNKP (polynucleotide kinase 3'-phosphatase)
- PRPS1 (phosphoribosyl pyrophosphate synthetase 1)
- PRPS1L1 (phosphoribosyl pyrophosphate synthetase 1 like 1)
- PRPSAP1 (phosphoribosyl pyrophosphate synthetase associated protein 1)
- PRPSAP2 (phosphoribosyl pyrophosphate synthetase associated protein 2)
- PRX (periaxin)
- RAB7A (RAB7A, member RAS oncogene family)
- SBF1 (SET binding factor 1)
- SBF2 (SET binding factor 2)
- SH3TC2 (SH3 domain and tetratricopeptide repeats 2)
- SLC25A46 (solute carrier family 25 member 46)
- SPG11 (SPG11 vesicle trafficking associated, spatacsin)
- SURF1 (SURF1 cytochrome c oxidase assembly factor)
- TRIM2 (tripartite motif containing 2)
- TRPV4 (transient receptor potential cation channel subfamily V member 4)
- VCP (valosin containing protein)
